Organism: Canis lupus familiaris
Source: Gene Ontology annotations
Aspect: biological process
Evidence codes: IBA biological aspect of ancestor; IEA electronic annotation

Genes annotated directly: involved in, IEA (7):
DYSF, HAVCR2, IFI35, IFNG, NMI, PLCG2, TNF

Genes annotated directly: involved in, IBA; IEA (4):
A0A8I3Q0X8, LBP, SBNO2, SYK

Further genes annotated to more specific terms (2):
- CX3CR1 (C-X3-C motif chemokine receptor 1)
- TYROBP (transmembrane immune signaling adaptor TYROBP)

GO term: macrophage activation involved in immune response
A change in morphology and behavior of a macrophage resulting from exposure to a cytokine, chemokine, cellular ligand, or soluble factor, leading to the initiation or perpetuation of an immune response.
Identifier: GO:0002281
Synonyms: macrophage polarization involved in immune response
Parent terms: is a leukocyte activation involved in immune response; is a macrophage activation; part of myeloid cell activation involved in immune response
Child terms with annotated genes: microglial cell activation involved in immune response (2)
